# nuclear type mitochondrial complex I deficiency 2

Organism: Drosophila melanogaster
Source: Alliance of Genome Resources disease annotations
Evidence codes: IEA electronic annotation

A nuclear type mitochondrial complex I deficiency that has material basis in homozygous or compound heterozygous mutation in the NDUFS8 gene on chromosome 11q13.2.

Associated genes (1):
- ND-23 (NADH dehydrogenase (ubiquinone) 23 kDa subunit): implicated via orthology, IEA based on NDUFS8 (Hsa)

Identifier: DOID:0112083
Synonyms: MC1DN2
Parent terms: is a autosomal recessive disease; is a nuclear type mitochondrial complex I deficiency
